thalassemia
Rattus norvegicus, Rat Genome Database disease ontology annotations

A microcytic anemia characterized by decreased synthesis of one or more hemoglobin polypeptide chains.

Identifier: DOID:10241
Synonyms: sickle-cell thalassemia with crisis; sickle-cell thalassemia without crisis; thalassemia Hb-S disease with crisis; thalassemia Hb-S disease without crisis; thalassemias
Parent terms: is a microcytic anemia; is a hemoglobinopathy; is a genetic disease
Child terms with annotated genes: alpha thalassemia (83); beta thalassemia (38); Delta-Thalassemia (4)
Evidence codes: ISO sequence orthology; ISS sequence or structural similarity

Genes annotated directly (8):
- Hba-a1 (hemoglobin alpha, adult chain 1): ISO from ClinVar PMID:25741868
- Hbb-bs (hemoglobin, beta adult s chain): ISO from ClinVar PMID:12402333
- Ppp1r15a (protein phosphatase 1, regulatory subunit 15A): ISS from MouseDO
- Hbb-b1 (hemoglobin, beta adult major chain): ISO from ClinVar PMID:25741868
- Il1b (interleukin 1 beta): ISO PMID:11732868
- Gstm1 (glutathione S-transferase mu 1): treatment, ISO PMID:26691424
- Hba-a2 (hemoglobin alpha, adult chain 2): ISO from ClinVar PMID:12671183
- Tnf (tumor necrosis factor): ISO PMID:11732868

Further genes annotated to more specific terms (112):
Hfe, Neu1, Vps13d, Pafah1b1, Cad, Ins2, RT1-Bb, Ptpn11, Rit1, Ryr3, Gstt1, Kif19, Hbb-b2, Mgat2, Tfrc, Dhodh, Foxp3, Flt4, Atrx, Gpx1, Arid1a, Foxc2, Cdc42, Umps, Pon1,
Myom1, Alb, Ubn1, Nsd1, Ephb4, Prpf19, Slc26a3, Lcn2, Bcl11a, Klf1, Cln5, Pjvk, Col1a1, Hbs1l, Sec23b, Arid1b, Cdan1, Rapsn, Galnt14, Dnah14, Epo, Cfb, Fen1, Sftpa1, Gusb,
Il6, Adamts3, Acta1, Wdr44, Thsd1, Trio, Nkx2-5, Tert, Cacna1h, Hras, Gsr, Hbg1, Hamp, Tnnt2, Flvcr1, Rock2, Gh1, Mocs3, Myrf, Abcc6, Gata1, Tk2, Shoc2, Smarcb1, Dhcr24,
Neb, Piezo1, Apoe, Ascc1, Apob, Chrna1, Mdfic, Slc17a5, Lbr, Arsl, Calcrl, Ctsa, Fzd6, Lztr1, Hba-a3, Sufu, Tfr2, Aars2, Hp, Svopl, Ehbp1l1, Igfbp3, Sos1, Cftr, Serpina11,
Myo18a, Mybphl, Gldn, Ryr1, Prkar1a, Ccbe1, Slc12a1, Notch2, Gba1, Il1a, Cbl, Lars2
